Congenital laryngeal adductor palsy
Homo sapiens, Enrichr library DisGeNET

Set type: genes associated with a disease
Resource: https://www.disgenet.org

Genes (11):
NQO1 TGFB1 PDK1 LAP CXCL8 TNF PARP1 IL1B SETMAR RTL1 COL11A2
